Organism: Homo sapiens
Source: Enrichr library Enrichr Users Contributed Lists 2020
Set type: gene lists contributed by users
Resource: https://maayanlab.cloud/Enrichr

Genes (56):
- ACTB (actin beta)
- ACTN4 (actinin alpha 4)
- AHCY (adenosylhomocysteinase)
- AKR1C1 (aldo-keto reductase family 1 member C1)
- AKR1C2 (aldo-keto reductase family 1 member C2)
- AKR1C3 (aldo-keto reductase family 1 member C3)
- AKR1C4 (aldo-keto reductase family 1 member C4)
- ATP2A2 (ATPase sarcoplasmic/endoplasmic reticulum Ca2+ transporting 2)
- CCT3 (chaperonin containing TCP1 subunit 3)
- CCT4 (chaperonin containing TCP1 subunit 4)
- CLTC (clathrin heavy chain)
- COPA (coat protein complex I subunit alpha)
- CYB5B (cytochrome b5 type B)
- DHX9 (DExH-box helicase 9)
- FASN (fatty acid synthase)
- FLNA (filamin A)
- FLNB (filamin B)
- HADHA (hydroxyacyl-CoA dehydrogenase trifunctional multienzyme complex subunit alpha)
- HNRNPF (heterogeneous nuclear ribonucleoprotein F)
- HNRNPH1 (heterogeneous nuclear ribonucleoprotein H1)
- HNRNPK (heterogeneous nuclear ribonucleoprotein K)
- HSP90B1 (heat shock protein 90 beta family member 1)
- HSP90B2P (heat shock protein 90 beta family member 2, pseudogene)
- ITGB4 (integrin subunit beta 4)
- KHSRP (KH-type splicing regulatory protein)
- KPNB1 (karyopherin subunit beta 1)
- MCM7 (minichromosome maintenance complex component 7)
- MYOF (myoferlin)
- NDUFB10 (NADH:ubiquinone oxidoreductase subunit B10)
- NEDD4 (NEDD4 E3 ubiquitin protein ligase)
- PCBP1 (poly(rC) binding protein 1)
- PCNA (proliferating cell nuclear antigen)
- PFKP (phosphofructokinase, platelet)
- PGD (phosphogluconate dehydrogenase)
- PGK1 (phosphoglycerate kinase 1)
- PRKDC (protein kinase, DNA-activated, catalytic subunit)
- PSMA3 (proteasome 20S subunit alpha 3)
- PYGB (glycogen phosphorylase B)
- RPL13 (ribosomal protein L13)
- RPL14 (ribosomal protein L14)
- RPL27A (ribosomal protein L27a)
- RPL8 (ribosomal protein L8)
- RPS2 (ribosomal protein S2)
- RPS20 (ribosomal protein S20)
- RPS4X (ribosomal protein S4 X-linked)
- RPS5 (ribosomal protein S5)
- RPS9 (ribosomal protein S9)
- RTN3 (reticulon 3)
- RTN4 (reticulon 4)
- TCP1 (t-complex 1)
- TLN1 (talin 1)
- TXNRD1 (thioredoxin reductase 1)
- UGDH (UDP-glucose 6-dehydrogenase)
- UQCRC1 (ubiquinol-cytochrome c reductase core protein 1)
- VDAC2 (voltage dependent anion channel 2)
- XRCC5 (X-ray repair cross complementing 5)

Set: protein interactors
